PJA2 (Homo sapiens): relations recorded in curated interaction databases

PJA2 interacts with ACAA2 (BioGRID) [PMID 35918402]; ACADSB (BioGRID) [PMID 35918402]; ACAT2 (BioGRID) [PMID 35918402]; ACBD5 (BioGRID) [PMID 34079125]; ACSL1 (BioGRID) [PMID 35918402]; AGO2 (BioGRID) [PMID 32414810]; ALDH1B1 (BioGRID) [PMID 35918402]; ALDOC (BioGRID) [PMID 35918402]; AMBRA1 (BioGRID) [PMID 30166453]; AP2M1 (IntAct/BioGRID) [PMID 26186194, 28514442, 33961781]; ARHGAP36 (IntAct/BioGRID) [PMID 28514442, 32203420, 33961781]; ATP5F1D (BioGRID) [PMID 35918402]; ATP5ME (BioGRID) [PMID 35918402]; ATP5PD (BioGRID) [PMID 35918402]; ATP5PO (BioGRID) [PMID 35918402]; ATP6AP1 (BioGRID) [PMID 35918402]; ATP6V1B2 (BioGRID) [PMID 35918402]; ATP6V1E1 (BioGRID) [PMID 35918402]; ATP6V1H (BioGRID) [PMID 35918402]; BRD1 (BioGRID) [PMID 31753913]; CAMK2D (IntAct) [PMID 29426014]; CCNT1 (BioGRID) [PMID 28345603]; CDK9 (BioGRID) [PMID 28345603]; CEP192 (BioGRID) [PMID 22895009]; CFTR (IntAct/BioGRID) [PMID 26618866, 36012204].
PJA2 interacts with CLEC16A (BioGRID) [PMID 36538041]; CNOT9 (BioGRID) [PMID 29395067]; COX11 (BioGRID) [PMID 35918402]; COX15 (BioGRID) [PMID 35918402]; COX4I1 (BioGRID) [PMID 35918402]; CPT1A (BioGRID) [PMID 35918402]; CUL3 (IntAct/BioGRID) [PMID 21145461, 35563538]; CYC1 (BioGRID) [PMID 35918402]; DCTN2 (BioGRID) [PMID 34079125]; DNAJA2 (BioGRID) [PMID 33957083]; DNAJC1 (BioGRID) [PMID 33957083]; DNAJC15 (BioGRID) [PMID 33957083]; DNAJC2 (BioGRID) [PMID 33957083]; DYNC1LI2 (BioGRID) [PMID 28718761]; ECHS1 (BioGRID) [PMID 35918402]; EGLN3 (IntAct/BioGRID) [PMID 26972000]; ELAVL1 (BioGRID) [PMID 19322201]; FAF1 (IntAct/BioGRID) [PMID 18775313]; FAF2 (IntAct/BioGRID) [PMID 18775313]; FAM120C (BioGRID) [PMID 29395067]; FBXL17 (BioGRID) [PMID 27234298]; HACD3 (BioGRID) [PMID 35918402]; HADH (BioGRID) [PMID 35918402]; HNF4A (BIND) [PMID 14988562]; HOOK1 (BioGRID) [PMID 28718761].
PJA2 interacts with HOOK2 (IntAct) [PMID 34882091]; IQCN (IntAct/BioGRID) [PMID 28514442, 33961781]; IRS2 (BioGRID) [PMID 35918402]; KIAA0753 (BioGRID) [PMID 24613305]; KRT8 (BioGRID) [PMID 34079125]; KSR1 (BioGRID) [PMID 27195677]; KSR2 (BioGRID) [PMID 35918402]; LATS1 (BioGRID) [PMID 23652010]; LEF1 (BioGRID) [PMID 30021253]; LMBR1L (BioGRID) [PMID 31073040]; MAGED1 (BioGRID/HPRD) [PMID 11959851]; MAGED2 (BioGRID) [PMID 23443559]; MFHAS1 (BioGRID) [PMID 28471450]; MINDY4 (BioGRID) [PMID 29795372]; MOB1A (BioGRID) [PMID 23652010, 35349706, 36123327]; MT-CO2 (BioGRID) [PMID 35918402]; MTOR (BioGRID) [PMID 35918402]; MYO10 (BioGRID) [PMID 36861887]; NDUFA10 (BioGRID) [PMID 35918402]; NDUFA13 (BioGRID) [PMID 35918402]; NDUFA4 (BioGRID) [PMID 35918402]; NDUFA5 (BioGRID) [PMID 35918402]; NDUFA6 (BioGRID) [PMID 35918402]; NDUFA9 (BioGRID) [PMID 35918402]; NDUFS2 (BioGRID) [PMID 35918402].
PJA2 interacts with NDUFS3 (BioGRID) [PMID 35918402]; NDUFS7 (BioGRID) [PMID 35918402]; NPAS1 (BioGRID) [PMID 33961781]; NSMCE3 (BioGRID) [PMID 33961781]; PDHA1 (BioGRID) [PMID 35918402]; PDHB (BioGRID) [PMID 35918402]; PGAM1 (BioGRID) [PMID 35918402]; PLD1 (BioGRID) [PMID 35007762]; PPA2 (BioGRID) [PMID 35918402]; PPP2R2A (BioGRID) [PMID 35918402]; PPP2R2D (BioGRID) [PMID 35918402]; PPP2R5D (BioGRID) [PMID 35918402]; PRKAA1 (BioGRID) [PMID 35918402]; PRKAG1 (BioGRID) [PMID 35918402]; PRKAR1A (BioGRID) [PMID 21423175]; PRKAR2A (IntAct/BioGRID) [PMID 21423175, 24083380]; PRPF19 (BioGRID) [PMID 29395067]; PRRC2A (BioGRID) [PMID 29395067]; PXMP2 (BioGRID) [PMID 34079125]; RAB10 (BioGRID) [PMID 35918402]; RAB11B (BioGRID) [PMID 35918402]; RAB14 (BioGRID) [PMID 35918402]; RAB8A (BioGRID) [PMID 35918402]; RECQL4 (BioGRID) [PMID 29229926]; RHEB (BioGRID) [PMID 35918402].
PJA2 interacts with RIPK4 (IntAct/BioGRID) [PMID 26972000]; SCD (BioGRID) [PMID 35918402]; SDHB (BioGRID) [PMID 35918402]; SFN (IntAct/BioGRID) [PMID 36931259]; SLC16A11 (IntAct) [PMID 28666119]; SP110 (BioGRID) [PMID 31753913]; SPSB4 (BioGRID) [PMID 33961781]; SQSTM1 (BioGRID) [PMID 34079125]; TCF7 (BioGRID) [PMID 30021253]; TCF7L1 (BioGRID) [PMID 30021253]; TECR (BioGRID) [PMID 35918402]; TIPARP (BioGRID) [PMID 35439318]; TNIP1 (IntAct/BioGRID) [PMID 30561431]; TNIP2 (BioGRID) [PMID 27609421]; TRIM33 (BioGRID) [PMID 31753913]; TRIM67 (BioGRID) [PMID 36215168]; TSC2 (BioGRID) [PMID 35918402]; TULP3 (BioGRID) [PMID 33187986]; UBE2D1 (IntAct/BioGRID) [PMID 19690564]; UBE2D2 (IntAct/BioGRID/HPRD) [PMID 12036302, 19690564, 28345603]; UBE2D3 (IntAct/BioGRID) [PMID 19690564, 21423175, 23652010]; UBE2D4 (IntAct/BioGRID) [PMID 19690564]; UBE2J1 (IntAct/BioGRID) [PMID 19690564]; UBE2L6 (IntAct/BioGRID) [PMID 19690564]; UBE2N (IntAct/BioGRID) [PMID 19690564].
PJA2 interacts with UBE2W (IntAct/BioGRID) [PMID 19690564]; UBQLN2 (BioGRID) [PMID 33277362]; UBXN1 (IntAct/BioGRID) [PMID 18775313]; UBXN7 (IntAct/BioGRID) [PMID 18775313]; UNK (BioGRID) [PMID 25737280]; UQCRC2 (BioGRID) [PMID 35918402]; UQCRFS1 (BioGRID) [PMID 35918402]; USP46 (IntAct/BioGRID) [PMID 19615732]; WEE2-AS1 (BioGRID) [PMID 36123327]; XPO1 (BioGRID) [PMID 26673895]; YWHAG (IntAct/BioGRID) [PMID 36931259]; YWHAH (IntAct/BioGRID) [PMID 36931259]; ZRANB1 (BioGRID) [PMID 33853758].